Phenotype: decreased meiotic recombination at CRE promoter
Species: Schizosaccharomyces pombe
Database: PomBase single-locus phenotype annotations
Description: A cellular process phenotype in which the occurrence of reciprocal meiotic recombination at a CRE promoter in a chromosome is decreased.
Identifier: FYPO:0004058
Synonyms: decreased meiotic recombination at M26 site; reduced meiotic recombination at CRE promoter
Parent terms: is a decreased meiotic recombination

Genes whose perturbation gives this phenotype (6):
- mug20 (protein mug20): mug20delta (deletion, Substance quantification) PMID:28469148; mug20-250 (amino_acid_mutation, Not assayed or wild type, Substance quantification) PMID:28469148; mug20-251 (amino_acid_mutation, Not assayed or wild type, reporter gene assay) PMID:28469148
- atf1 (Atf-CREB family transcription factor Atf1): atf1+ (wild_type, Knockdown, cell growth assay) PMID:19436749; atf1delta (deletion, cell growth assay) PMID:19436749
- sty1 (mitogen-activated protein kinase Sty1): sty1delta (deletion, cell growth assay) PMID:19436749
- rec27 (meiotic recombination protein Rec27): rec27delta (deletion, reporter gene assay) PMID:28469148; rec27-238 (amino_acid_mutation, Not assayed or wild type, reporter gene assay) PMID:28469148; rec27-239 (amino_acid_mutation, Not assayed or wild type, reporter gene assay) PMID:28469148; 3 more
- rec25 (meiotic recombination protein Rec25): rec25delta (deletion, reporter gene assay) PMID:28469148; rec25-237 (amino_acid_mutation, Not assayed or wild type, reporter gene assay) PMID:28469148; rec25-234 (amino_acid_mutation, Not assayed or wild type, reporter gene assay) PMID:28469148; 2 more
- rec10 (meiotic recombination protein Rec10): rec10-216 (amino_acid_mutation, Not assayed or wild type, reporter gene assay) PMID:28469148; rec10-116 (partial_amino_acid_deletion, Not assayed or wild type, reporter gene assay) PMID:28469148; rec10-155::LEU2 (disruption, Not assayed or wild type, reporter gene assay) PMID:28469148; 5 more
